Organism: Canis lupus familiaris
Source: Gene Ontology annotations
Aspect: biological process
Evidence codes: IBA biological aspect of ancestor; IEA electronic annotation

Genes annotated directly (4):
- GK (glycerol kinase): involved in, IEA
- GK2 (glycerol kinase 2): involved in, IBA; IEA
- GK5 (glycerol kinase 5): involved in, IBA; IEA
- SLC25A35 (solute carrier family 25 member 35): involved in, IEA

GO term: glycerol-3-phosphate biosynthetic process
The chemical reactions and pathways resulting in the formation of glycerol-3-phosphate, a phosphoric monoester of glycerol.
Identifier: GO:0046167
Synonyms: glycerol-3-phosphate anabolism; glycerol-3-phosphate biosynthesis; glycerol-3-phosphate formation; glycerol-3-phosphate synthesis
Parent terms: is a glycerol-3-phosphate metabolic process; is a organophosphate biosynthetic process; is a carbohydrate derivative biosynthetic process
